Organism: Candida tropicalis MYA-3404
Source: Gene Ontology annotations
Aspect: molecular function
Evidence codes: IEA electronic annotation

Genes annotated directly (1):
- HEM3: enables, IEA

GO term: hydroxymethylbilane synthase activity
Catalysis of the reaction: H2O + 4 porphobilinogen = hydroxymethylbilane + 4 NH4.
Identifier: GO:0004418
Parent terms: is a transferase activity, transferring alkyl or aryl (other than methyl) groups
